Set: Ganglioside GQ1c (d18:1/23:0)
Species: Homo sapiens
Database: Harmonizome dataset HMDB Metabolites of Enzymes
Link: http://www.hmdb.ca/metabolites/HMDB11956
Set type: metabolite
Association: protein-metabolite associations by manual literature curation
Measurement: association by literature curation

Genes (39):
B3GALT5, B3GNT5, CD1A, CD1B, CD1C, CD1D, CD1E, CPTP, GBA2, GBGT1, GLTP, GLTPD2, GM2A, GPAA1, LBP, NPC2, PIGA, PIGB, PIGC, PIGF, PIGG, PIGH, PIGK, PIGL, PIGM,
PIGN, PIGO, PIGP, PIGQ, PIGS, PIGT, PIGU, PIGV, PIGW, PIGX, PIGY, PIGZ, PLEKHA8, PLEKHA8P1
